Organism: Drosophila melanogaster
Source: Alliance of Genome Resources curated wild-type expression

Genes expressed here (8):
- Gr64e (Gustatory receptor 64e): (adult stage, in situ reporter)
- Gr5a (Gustatory receptor 5a): (adult stage, in situ reporter)
- Gr59b (Gustatory receptor 59b): (adult stage, in situ reporter) PMID:12362054
- Gr64f (Gustatory receptor 64f): (adult stage, in situ reporter)
- Ir56d (Ionotropic receptor 56d): (adult stage, in situ reporter) PMID:25123314
- Gr28a (Gustatory receptor 28a): (adult stage, in situ reporter) PMID:21262465; (adult stage, in situ reporter)
- Gr39a (Gustatory receptor 39a): (adult stage, in situ reporter); (adult stage, in situ reporter) PMID:21262465
- Gr61a (Gustatory receptor 61a): (adult stage, in situ reporter)

Structure: L-type sensillum L8
Fifth most anterior (second most posterior) of the medially-located L-type sensilla of the labellum (Hiroi et al., 2002).
Identifier: FBbt:00100076
Parent terms: is a large labellar taste bristle
